# 19235837-TableS2b

Organism: Homo sapiens
Source: Harmonizome dataset GeneSigDB Published Gene Signatures
Set type: PubMedID
Association: gene-PubMedID associations by PubMedID of publication reporting gene signature
Measurement: association by data aggregation

Genes (190):
ADAMTS7 ADAMTSL2 ADCY1 ADH1C AKR7A3 ALB ALOX5AP ANPEP APOC1 AQP8 ATP1B1 AZGP1 BIRC3 BPIFB2 C1QTNF5 C1S C3 C5 C9 CABCOCO1 CCN2 CD151 CDC42EP1 CEL CFTR
CGB7 CHDH CHGA CHRD CITED4 CLU COL6A3 CTRL CUZD1 CXCL12 CXCL9 DERL3 DGKZ DUX4 EEF1B2 EIF4EBP1 EMILIN1 ERBB3 FABP5 FGFR3 FGFR4 FGL1 FKBP11 FOLR1 FOXA2
FOXC1 FUT5 GALNT12 GATM GCG GFER GMNN GNG4 GPHB5 GPR152 GPR161 GPR39 GPT GPX2 GPX3 GRIN1 GRIN2D H2BC15 HEBP1 HID1 HLA-B HLA-C HLA-DRB3 HNF4G HOXD3
HPN HPS1 IAPP IL22RA1 IMPA2 IMPDH2 IPO4 KCNAB1 KLC2 KLK2 KLK8 KRT18 KRT19 KRT7 KRT8 KRT9 LFNG LGALS2 LMAN1L LTC4S LYZ MAP2K6 MAT2A MGST1 MKNK2
MLLT6 MMP7 MOAP1 MS4A4A MT1B MT1E MT1G MT1H MT1X MT2A MUC20 MUC6 NANS NUDT8 ODF1 OPN1MW OR1E1 OR1L3 OR52N2 P2RX2 PDGFA PGA5 PGM3 PITX3 PLA2G2A
PLEKHG3 PNLIPRP1 POMZP3 PPP1R3F PRODH PRSS21 PTF1A PTP4A3 PYCR1 RAB20 RAMP1 RARRES2 RASL10B RASSF4 RGS1 RHOD RNASE4 RNH1 RNPEPL1 RPL10L RRBP1 SCTR SEL1L SEMA3B SERPINA1
SERPINA3 SERPINA5 SERPINB1 SERPINF1 SERPING1 SFRP4 SLC16A11 SLC17A4 SLC30A2 SLC39A5 SLC3A1 SLC43A1 SLC6A2 SLPI SNX22 SOCS3 SOD2 SOD3 SPAG4 SPP1 SYT3 TACSTD2 TCIRG1 TGFBI TIMP3
TMED3 TMED6 TMEM89 TNFRSF12A TNFRSF21 TNFRSF4 TPSAB1 TPST2 TRIM54 TTR TXLNGY UBD WDR20 XBP1 ZNF444

Study: PMID:19235837
Link: http://genesigdb.org/genesigdb/signaturedetail.jsp?signatureId=19235837-TableS2b
